positive regulation of corticotropin secretion
Canis lupus familiaris, Gene Ontology annotations

Any process that activates or increases the frequency, rate or extent of the regulated release of corticotropin hormone from a cell.

Identifier: GO:0051461
Synonyms: positive regulation of ACTH secretion; positive regulation of adrenocorticotropic hormone secretion; positive regulation of adrenocorticotropin secretion; positive regulation of adrenotropic hormone secretion; positive regulation of adrenotropin secretion; positive regulation of corticotropic hormone secretion
Parent terms: is a positive regulation of multicellular organismal process; is a regulation of corticotropin secretion; is a positive regulation of peptide hormone secretion
Regulates: positively regulates corticotropin secretion
Aspect: biological process
Evidence codes: IBA biological aspect of ancestor; IEA electronic annotation; ISS sequence or structural similarity

Genes annotated directly (4):
- CRH (corticotropin releasing hormone): involved in, IBA; IEA; ISS
- CRHR1 (corticotropin releasing hormone receptor 1): involved in, IEA
- GHRL (ghrelin and obestatin prepropeptide): involved in, IEA
- UCN (urocortin): involved in, IBA; IEA
